Organism: Mus musculus
Source: miEAA, miRTarBase mature

microRNAs (1):
- mmu-miR-192-5p

microRNA set: H3f3b
